L-serine metabolic process (GO:0006563)
Drosophila melanogaster, FlyEnrichr library GO Biological Process GeneRIF

Set type: genes linked to the term through PubMed papers that mention both

Genes (14):
PPO1, Ret, mav, SAK, Bub1, Abl, ana2, N, wg, yki, POSH, dpp, Gfrl, hpo
